Gene set: Idiopathic Hypereosinophilic Syndrome
Species: Homo sapiens
Database: Harmonizome dataset DisGeNET Gene-Disease Associations
Link: https://www.disgenet.org/browser/0/1/0/C0206141
Set type: disease
Association: gene-disease associations curated from genetic association studies
Measurement: genetic association by data aggregation from genome-wide association and other genetic association studies

Genes (42):
- ABL1 (ABL proto-oncogene 1, non-receptor tyrosine kinase)
- CCL3 (C-C motif chemokine ligand 3)
- CD52 (CD52 molecule)
- CEL (carboxyl ester lipase)
- CSF2 (colony stimulating factor 2)
- ETV6 (ETS variant transcription factor 6)
- F3 (coagulation factor III, tissue factor)
- FGFR1 (fibroblast growth factor receptor 1)
- FIP1L1 (factor interacting with PAPOLA and CPSF1)
- FLT3 (fms related receptor tyrosine kinase 3)
- GNRH1 (gonadotropin releasing hormone 1)
- IFNA1 (interferon alpha 1)
- IFNA13 (interferon alpha 13)
- IFNA2 (interferon alpha 2)
- IL13 (interleukin 13)
- IL17A (interleukin 17A)
- IL2 (interleukin 2)
- IL2RA (interleukin 2 receptor subunit alpha)
- IL3 (interleukin 3)
- IL5 (interleukin 5)
- IL5RA (interleukin 5 receptor subunit alpha)
- IL9 (interleukin 9)
- ISG20 (interferon stimulated exonuclease gene 20)
- JAK2 (Janus kinase 2)
- KIT (KIT proto-oncogene, receptor tyrosine kinase)
- MPL (MPL proto-oncogene, thrombopoietin receptor)
- NFATC2 (nuclear factor of activated T cells 2)
- NOCT (nocturnin)
- NOS1 (nitric oxide synthase 1)
- NOS2 (nitric oxide synthase 2)
- NOTCH1 (notch receptor 1)
- NR3C1 (nuclear receptor subfamily 3 group C member 1)
- OCLN (occludin)
- PDGFRA (platelet derived growth factor receptor alpha)
- PDGFRB (platelet derived growth factor receptor beta)
- RNASE2 (ribonuclease A family member 2)
- RRAGA (Ras related GTP binding A)
- RRBP1 (ribosome binding protein 1)
- SLC2A1 (solute carrier family 2 member 1)
- STAT5B (signal transducer and activator of transcription 5B)
- TGFA (transforming growth factor alpha)
- WT1 (WT1 transcription factor)
